Curated Gene Ontology annotations of one organism (part 2 of 10)
Evidence codes: EXP inferred from experiment; IC inferred by curator; IDA direct assay; IEP expression pattern; IGC genomic context; IGI genetic interaction; IMP mutant phenotype; IPI physical interaction; ISA sequence alignment; ISM sequence model; ISO sequence orthology; ISS sequence or structural similarity; NAS non-traceable author statement; ND no data; RCA reviewed computational analysis; TAS traceable author statement

carbon catabolite activation of transcription (biological process, GO:0045991)
- aldA: acts upstream of or within, IMP PMID:11102439

carbon catabolite repression of transcription (biological process, GO:0045013)
- creC (Catabolite repression protein creC): acts upstream of or within, IMP PMID:320455; involved in, IMP PMID:11442830; involved in, IMP PMID:11918805
- creB (Ubiquitin carboxyl-terminal hydrolase creB): acts upstream of or within, IMP PMID:320455; involved in, IMP PMID:11442830; involved in, IMP PMID:11918805

carbon utilization (biological process, GO:0015976)
- ANIA_05604 (Fructose-1,6-bisphosphatase): acts upstream of or within, IMP PMID:778333
- enoA (Enolase): acts upstream of or within, IMP PMID:778333
- ANIA_00689: acts upstream of or within, IMP PMID:778333
- ANIA_06279: acts upstream of or within, IMP PMID:778333
- ANIA_05162 (Pyruvate dehydrogenase E1 component subunit alpha): acts upstream of or within, IMP PMID:778333
- ANIA_06293 (Zn(2)-C6 fungal-type domain-containing protein): acts upstream of or within, IMP PMID:778333
- acuF: acts upstream of or within, IMP PMID:778333
- acuE: acts upstream of or within, IMP PMID:778333
- ANIA_05356: acts upstream of or within, IMP PMID:778333
- ANIA_04462 (Pyruvate carboxylase): acts upstream of or within, IMP PMID:778333
- facA: acts upstream of or within, IMP PMID:778333
- acuD: acts upstream of or within, IMP PMID:778333
- ANIA_07287: acts upstream of or within, IMP PMID:778333

carboxylic acid transport (biological process, GO:0046942)
- ANIA_06703 (Major facilitator superfamily (MFS) profile domain-containing protein): acts upstream of or within, IMP PMID:25708319

carnitine transport (biological process, GO:0015879)
- ANIA_05356: acts upstream of or within, IDA PMID:12892634

cell adhesion involved in biofilm formation (biological process, GO:0043708)
- ANIA_07041 (Mucin family signaling protein Msb2, putative (AFU_orthologue AFUA_4G04070)): acts upstream of or within, IMP PMID:25294314

cell morphogenesis (biological process, GO:0000902)
- ANIA_01359 (Dystroglycan-type cadherin-like domain-containing protein): acts upstream of or within, IMP PMID:22651396
- dop1 (Protein dop1): acts upstream of or within, IMP PMID:10931277
- ANIA_06150 (PH domain-containing protein): acts upstream of or within, IMP PMID:22651396

cell septum assembly (biological process, GO:0090529)
- chsC (Chitin synthase C): acts upstream of or within, IGI with AspGD:ASPL0000065260 PMID:15947204
- ANIA_10635: acts upstream of or within, IMP PMID:9539424; acts upstream of or within, IMP PMID:7489714
- ANIA_08244 (Uncharacterized protein): acts upstream of or within, IGI with AspGD:ASPL0000062573 PMID:10821171

cell tip growth (biological process, GO:0009932)
- ANIA_06317 (chitin synthase): acts upstream of or within, IGI with AspGD:ASPL0000006021 PMID:16468983; acts upstream of or within, IMP PMID:16468983
- csmA (Chitin synthase csmA): acts upstream of or within, IGI with AspGD:ASPL0000000969 PMID:16468983; acts upstream of or within, IMP PMID:16468983
- myoA: acts upstream of or within, IMP PMID:7860631

cell wall polysaccharide biosynthetic process (biological process, GO:0070592)
- ANIA_03112 (Amine oxidase domain-containing protein): acts upstream of or within, IMP PMID:18935967

cellular hyperosmotic response (biological process, GO:0071474)
- nikA (histidine kinase): acts upstream of or within, IMP PMID:19584543
- hog1 (Mitogen-activated protein kinase hog1): acts upstream of or within, IEP PMID:11918796; acts upstream of or within, IMP PMID:11918796
- srrA (Transcription factor): acts upstream of or within, IMP PMID:17630329; acts upstream of or within, IMP PMID:19584543
- mpkC (Mitogen-activated protein kinase mpkC): acts upstream of or within, ISA PMID:15882418
- sskB (MAP kinase kinase kinase): acts upstream of or within, IMP PMID:15882418
- sskA (Response regulatory domain-containing protein): involved in, IMP PMID:15882418; acts upstream of or within, IMP PMID:17630329; acts upstream of or within, IMP PMID:19584543
- pbsA (mitogen-activated protein kinase kinase): involved in, IGI with SGD:S000003664 PMID:15882418; involved in, IMP PMID:15882418

cellular response to UV (biological process, GO:0034644)
- ANIA_06975: acts upstream of or within, IMP PMID:18495868

cellular response to UV-A (biological process, GO:0071492)
- ANIA_00387 (Photolyase/cryptochrome alpha/beta domain-containing protein): acts upstream of or within, IMP PMID:18495868

cellular response to alkaline pH (biological process, GO:0071469)
- ANIA_08021: acts upstream of or within, IMP PMID:14993324

cellular response to amino acid starvation (biological process, GO:0034198)
- ANIA_01812 (BZIP domain-containing protein): acts upstream of or within, IEP PMID:11525406
- ANIA_04163 (Uncharacterized protein): acts upstream of or within, IMP PMID:10931303
- prnD (Proline dehydrogenase): acts upstream of or within, IEP PMID:9140969
- prnC (Delta-1-pyrroline-5-carboxylate dehydrogenase, mitochondrial): acts upstream of or within, IEP PMID:9140969

cellular response to blue light (biological process, GO:0071483)
- lreA (Uncharacterized protein): acts upstream of or within, IMP PMID:18291652
- ANIA_00387: acts upstream of or within, IMP PMID:18495868

cellular response to calcium ion (biological process, GO:0071277)
- ANIA_05726 (C2H2-type domain-containing protein): acts upstream of or within, IMP PMID:19002465; acts upstream of or within, IMP PMID:18471095

cellular response to farnesol (biological process, GO:0097308)
- ANIA_05886: acts upstream of or within, IEP PMID:22634043
- cym1 (Presequence protease, mitochondrial): acts upstream of or within, IEP PMID:22634043
- ANIA_02846 (Glutathione peroxidase): acts upstream of or within, IEP PMID:22634043
- ANIA_04163: acts upstream of or within, IEP PMID:22634043
- ANIA_10266 (Ubiquitin-activating enzyme E1 1): acts upstream of or within, IEP PMID:22634043
- ANIA_00179 (Oxidoreductase, short chain dehydrogenase/reductase family (AFU_orthologue AFUA_5G11240)): acts upstream of or within, IEP PMID:22634043
- ANIA_10594 (Sorting nexin-3): acts upstream of or within, IEP PMID:22634043
- enoA: acts upstream of or within, IEP PMID:22634043
- fkbB (FK506-binding protein 2): acts upstream of or within, IEP PMID:22634043
- ANIA_07594 (CENP-V/GFA domain-containing protein): acts upstream of or within, IEP PMID:22634043
- hsp70 (Heat shock 70 kDa protein): acts upstream of or within, IEP PMID:22634043
- ANIA_08863 (Uncharacterized protein): acts upstream of or within, IEP PMID:22634043
- ANIA_06231: acts upstream of or within, IEP PMID:22634043
- ANIA_04616 (Heat shock protein (Eurofung)): acts upstream of or within, IEP PMID:22634043
- ANIA_00797 (Histidine biosynthesis trifunctional protein): acts upstream of or within, IEP PMID:22634043
- ANIA_08273 (Cytochrome b-c1 complex subunit 2, mitochondrial): acts upstream of or within, IEP PMID:22634043
- ANIA_08021: acts upstream of or within, IEP PMID:22634043
- ANIA_00747 (mitochondrial processing peptidase): acts upstream of or within, IEP PMID:22634043
- ANIA_07590 (Mannitol dehydrogenase): acts upstream of or within, IEP PMID:22634043
- ANIA_02150 (proline--tRNA ligase): acts upstream of or within, IEP PMID:22634043
- ANIA_05564 (Hypothetical HAD-superfamily hydrolase (Eurofung)): acts upstream of or within, IEP PMID:22634043
- ded1 (ATP-dependent RNA helicase ded1): acts upstream of or within, IEP PMID:22634043
- pkfC (Short-chain dehydrogenase/reductase pkfC): acts upstream of or within, IEP PMID:22634043
- AN4259 (Eukaryotic translation initiation factor 3 subunit M): acts upstream of or within, IEP PMID:22634043
- ANIA_02435 (ATP citrate synthase): acts upstream of or within, IEP PMID:22634043
- ANIA_07208 (SET domain-containing protein): acts upstream of or within, IEP PMID:22634043
- alcA: acts upstream of or within, IEP PMID:22634043
- ANIA_05324 (Uncharacterized protein): acts upstream of or within, IEP PMID:22634043; acts upstream of or within, IMP PMID:22634043
- hsp30 (30 kDa heat shock protein): acts upstream of or within, IEP PMID:22634043
- ANIA_00240 (Transaldolase): acts upstream of or within, IEP PMID:22634043
- ANIA_04300 (NADH-ubiquinone oxidoreductase 21 kDa subunit, putative (AFU_orthologue AFUA_4G05910)): acts upstream of or within, IEP PMID:22634043
- ANIA_00687 (PABS domain-containing protein): acts upstream of or within, IEP PMID:22634043
- ANIA_05999 (Carbamoyl phosphate synthase arginine-specific large chain, mitochondrial): acts upstream of or within, IEP PMID:22634043
- ANIA_01396 (Glycerol-3-phosphate dehydrogenase): acts upstream of or within, IEP PMID:22634043
- ANIA_10518 (Pathogenesis associated protein Cap20, putative (AFU_orthologue AFUA_1G06350)): acts upstream of or within, IEP PMID:22634043
- ANIA_04667 (Septin-type G domain-containing protein): acts upstream of or within, IEP PMID:22634043
- tpiA (Triosephosphate isomerase): acts upstream of or within, IEP PMID:22634043
- gdhA (NADP-specific glutamate dehydrogenase): acts upstream of or within, IEP PMID:22634043

cellular response to fatty acid (biological process, GO:0071398)
- ANIA_01037: acts upstream of or within, IEP PMID:11352908

cellular response to glucose stimulus (biological process, GO:0071333)
- lreA: acts upstream of or within, IMP PMID:20816830

cellular response to heat (biological process, GO:0034605)
- orlA (Uncharacterized protein): acts upstream of or within, IMP PMID:8809779
- rgsA: acts upstream of or within, IMP PMID:15228532
- treB (Cytosolic neutral trehalase): acts upstream of or within, IMP PMID:10320571
- catA (Catalase A): acts upstream of or within, IMP PMID:10589732
- katG (Catalase-peroxidase): acts upstream of or within, IEP PMID:11157957
- sskA: acts upstream of or within, IMP PMID:18838792
- ANIA_05324: acts upstream of or within, IMP PMID:22634043
- hsp30: acts upstream of or within, IEP PMID:7918658
- tpsA: acts upstream of or within, IDA PMID:11429462; acts upstream of or within, IMP PMID:11429462
- ANIA_02911 (Basic leucine zipper (bZIP) transcription factor atfB): acts upstream of or within, IMP PMID:18838792

cellular response to hydrogen peroxide (biological process, GO:0070301)
- srrA: acts upstream of or within, IMP PMID:17420584
- catA: acts upstream of or within, IMP PMID:10589732; acts upstream of or within, IMP PMID:8598056
- sskA: acts upstream of or within, IMP PMID:17420584
- ANIA_05324: acts upstream of or within, IMP PMID:22634043
- tpsA: acts upstream of or within, IDA PMID:11429462; acts upstream of or within, IMP PMID:11429462

cellular response to iron ion starvation (biological process, GO:0010106)
- catA: acts upstream of or within, IEP PMID:12196195
- sidA (L-ornithine N(5)-monooxygenase): acts upstream of or within, IEP PMID:12196195
- mirC (Siderophore iron transporter mirC): acts upstream of or within, IEP PMID:12196195
- ANIA_00607 (Nonribosomal peptide synthetase sidC): acts upstream of or within, IEP PMID:12196195
- sodA (Superoxide dismutase [Cu-Zn]): acts upstream of or within, IEP PMID:12196195
- mirB (Siderophore iron transporter mirB): acts upstream of or within, IEP PMID:12196195
- ANIA_05577 (Superoxide dismutase): acts upstream of or within, IEP PMID:12196195

cellular response to light stimulus (biological process, GO:0071482)
- imeB (Protein kinase domain-containing protein): involved in, IGI with AspGD:ASPL0000049609 PMID:19210625; involved in, IMP PMID:19210625
- velB (Velvet complex subunit B): acts upstream of or within, IMP PMID:18556559

cellular response to metal ion (biological process, GO:0071248)
- ANIA_04905 (Uncharacterized protein): acts upstream of or within, IEP PMID:12039735; acts upstream of or within, IMP PMID:12039735

cellular response to nitrogen starvation (biological process, GO:0006995)
- flbD (MYB family conidiophore development protein FlbD): acts upstream of or within, IMP PMID:22798393

cellular response to nitrosative stress (biological process, GO:0071500)
- ANIA_07169 (nitric oxide dioxygenase): acts upstream of or within, IMP PMID:21642398

cellular response to nutrient levels (biological process, GO:0031669)
- ANIA_08262 (G-protein coupled receptors family 2 profile 2 domain-containing protein): acts upstream of or within, IMP PMID:26179439

cellular response to osmotic stress (biological process, GO:0071470)
- nikA: acts upstream of or within, IMP PMID:19584543
- AN0641 (Translationally-controlled tumor protein homolog): acts upstream of or within, IEP PMID:17258477
- ANIA_03583 (P/Homo B domain-containing protein): acts upstream of or within, IMP PMID:19129662
- srrA: acts upstream of or within, IMP PMID:17420584; acts upstream of or within, IMP PMID:17630329
- AN7799 (Uncharacterized oxidoreductase AN7799): acts upstream of or within, IEP PMID:17258477
- AN4029 (Uncharacterized protein AN4029): acts upstream of or within, IEP PMID:17258477
- gpdA (Glyceraldehyde-3-phosphate dehydrogenase): acts upstream of or within, IEP PMID:17258477
- enoA: acts upstream of or within, IEP PMID:17258477
- AN2882: acts upstream of or within, IEP PMID:17258477
- hsp70: acts upstream of or within, IEP PMID:17258477
- ANIA_05666 (mitogen-activated protein kinase): acts upstream of or within, IMP PMID:10220889
- csmA: acts upstream of or within, IEP PMID:12379226; acts upstream of or within, IMP PMID:12379226
- AN6010 (Iron-sulfur cluster biogenesis chaperone, mitochondrial): acts upstream of or within, IEP PMID:17258477
- sskA: acts upstream of or within, IMP PMID:17420584; acts upstream of or within, IMP PMID:19584543
- hsp60 (Heat shock protein 60): acts upstream of or within, IEP PMID:17258477
- AN0656 (Uncharacterized methyltransferase AN0656): acts upstream of or within, IEP PMID:17258477
- ipp1 (Inorganic pyrophosphatase): acts upstream of or within, IEP PMID:17258477
- AN8690 (MICOS complex subunit mic19): acts upstream of or within, IEP PMID:17258477
- AN7484 (Uncharacterized protein AN7484): acts upstream of or within, IEP PMID:17258477
- aldA: acts upstream of or within, IEP PMID:17258477
- prxA (Putative peroxiredoxin prxA): acts upstream of or within, IEP PMID:17258477
- AN2204 (Uncharacterized protein AN2204): acts upstream of or within, IEP PMID:17258477

cellular response to oxidative stress (biological process, GO:0034599)
- hog1: acts upstream of or within, IDA PMID:12180932; acts upstream of or within, IMP PMID:12180932
- ANIA_02846: acts upstream of or within, IEP PMID:19965775
- rgsA: acts upstream of or within, IMP PMID:15228532
- ANIA_00932 (Glutathione reductase): acts upstream of or within, IEP PMID:19171936; acts upstream of or within, IMP PMID:19171936
- ANIA_10562 (peptide-methionine (S)-S-oxide reductase): acts upstream of or within, IEP PMID:19373970; acts upstream of or within, IMP PMID:19373970
- napA: acts upstream of or within, IMP PMID:18838792; acts upstream of or within, IMP PMID:23154967
- ANIA_03581 (Thioredoxin reductase): acts upstream of or within, IEP PMID:19965775
- sidA: acts upstream of or within, IMP PMID:12828635
- ANIA_05046: acts upstream of or within, IMP PMID:22113351
- ANIA_06024 (Glutathione S-transferase): acts upstream of or within, IEP PMID:19171936
- ANIA_00607: acts upstream of or within, IMP PMID:12828635
- sskA: acts upstream of or within, IMP PMID:18838792
- sodA: acts upstream of or within, IEP PMID:12196195
- prxA: acts upstream of or within, IEP PMID:19965775
- ANIA_02911: acts upstream of or within, IGI with AspGD:ASPL0000054117 PMID:21320182; acts upstream of or within, IMP PMID:18838792; acts upstream of or within, IMP PMID:20131067
- ANIA_08042 (Histone deacetylase): acts upstream of or within, IMP PMID:16215180
- ANIA_02269 (MAPKK kinase): acts upstream of or within, IDA PMID:12622813; acts upstream of or within, IMP PMID:12622813

cellular response to pH (biological process, GO:0071467)
- palF (pH-response regulator protein palF/RIM8): acts upstream of or within, IMP PMID:3016485; acts upstream of or within, IMP PMID:16099830
- palA (pH-response regulator protein palA/RIM20): acts upstream of or within, IMP PMID:3016485
- ANIA_06920 (SNF7 family protein (AFU_orthologue AFUA_5G13890)): acts upstream of or within, IMP PMID:19056728; acts upstream of or within, IPI with AspGD:ASPL0000053687 PMID:19056728
- ANIA_00766 (C6 finger domain protein, putative (AFU_orthologue AFUA_1G14280)): acts upstream of or within, IGI with AspGD:ASPL0000035514 PMID:26303777
- palB (Calpain-like protease palB): acts upstream of or within, IMP PMID:3016485
- palC (pH-response regulator protein palC): acts upstream of or within, IMP PMID:3016485
- palH (pH-response regulator protein palH/RIM21): acts upstream of or within, IMP PMID:10476033
- ANIA_02962 (Uncharacterized protein): acts upstream of or within, IDA PMID:10320578

cellular response to potassium ion (biological process, GO:0035865)
- ANIA_02919: acts upstream of or within, IMP PMID:23840895

cellular response to red light (biological process, GO:0071491)
- fphA (Uncharacterized protein): acts upstream of or within, IDA PMID:16243030; acts upstream of or within, IMP PMID:16243030

cellular response to salt (biological process, GO:1902075)
- ANIA_07250 (Sodium ion/proton exchanger (Eurofung)): acts upstream of or within positive effect, IMP PMID:12038978

cellular response to salt stress (biological process, GO:0071472)
- atp9 (ATP synthase subunit 9, mitochondrial): acts upstream of or within, IEP PMID:8821659
- ANIA_05563 (D-xylose reductase [NAD(P)H]): acts upstream of or within, IEP PMID:12823816
- ANIA_02919: acts upstream of or within, IMP PMID:18471095; acts upstream of or within, IMP PMID:8625426

cellular response to starvation (biological process, GO:0009267)
- treB: acts upstream of or within, IMP PMID:10320571
- katG: acts upstream of or within, IEP PMID:11157957
- ANIA_02180 (Phosphotransferase): acts upstream of or within, IMP PMID:11102357; acts upstream of or within, IMP PMID:17226029
- ANIA_04255 (Phosphotransferase): acts upstream of or within, IMP PMID:17226029

cellular response to xenobiotic stimulus (biological process, GO:0071466)
- ANIA_04905: acts upstream of or within, IEP PMID:12039735; acts upstream of or within, IMP PMID:12039735

cellular response to zinc ion (biological process, GO:0071294)
- ANIA_08021: acts upstream of or within, IMP PMID:14993324

cellulose catabolic process (biological process, GO:0030245)
- ANIA_05808 (Zn(2)-C6 fungal-type domain-containing protein): acts upstream of or within, IMP PMID:22532664
- ANIA_03369 (Zn(2)-C6 fungal-type domain-containing protein): acts upstream of or within, IMP PMID:22532664

ceramide biosynthetic process (biological process, GO:0046513)
- ANIA_02464 (TLC domain-containing protein): acts upstream of or within, IDA PMID:16394102
- ANIA_04332 (TLC domain-containing protein): acts upstream of or within, IDA PMID:16394102; acts upstream of or within, IMP PMID:16394102

chitin biosynthetic process (biological process, GO:0006031)
- csmA: acts upstream of or within, IMP PMID:8810520
- chsD: acts upstream of or within, IMP PMID:8810520

chitin catabolic process (biological process, GO:0006032)
- cda (Chitin deacetylase): involved in, IDA PMID:28496100

chorismate metabolic process (biological process, GO:0046417)
- aroC: involved in, IDA PMID:10428795

chromatin remodeling (biological process, GO:0006338)
- alcR: acts upstream of or within, IMP PMID:15813742
- areA (Nitrogen regulatory protein areA): acts upstream of or within, IDA PMID:10075929; acts upstream of or within, IMP PMID:15075269; acts upstream of or within, IMP PMID:17116695
- nirA (Nitrogen assimilation transcription factor nirA): acts upstream of or within, IMP PMID:18673441
- creA (DNA-binding protein creA): acts upstream of or within, IMP PMID:15813742
- ANIA_01729 (Zn(2)-C6 fungal-type domain-containing protein): acts upstream of or within, IMP PMID:14871945

chromosome segregation (biological process, GO:0007059)
- sudA (Chromosome segregation protein sudA): acts upstream of or within, IMP PMID:8849887
- ANIA_02886 (Centromere protein H C-terminal domain-containing protein): acts upstream of or within, IMP PMID:21392133
- nimA: acts upstream of or within, IMP PMID:6339527
- ANIA_10635: acts upstream of or within, IMP PMID:7489714
- plkA: acts upstream of or within, IMP PMID:15659171
- bimG: acts upstream of or within, IMP PMID:2544297

cichorine biosynthetic process (biological process, GO:0062032)
- cicB (Adenylate-forming reductase cicB): involved in, IMP PMID:24244835
- cicA (ABC-type transporter cicA): involved in, IMP PMID:24244835
- cicC (Oxidoreductase cicC): involved in, IMP PMID:24244835
- cicE (O-methyltransferase cicE): involved in, IMP PMID:24244835
- cicF (Non-reducing polyketide synthase cicF): involved in, IDA PMID:22510154
- cicH (Cytochrome P450 monooxygenase cicH): involved in, IMP PMID:24244835
- cicD (Transcription factor cicD): involved in, IMP PMID:24244835

cleistothecium development (biological process, GO:0070791)
- ANIA_03695 (anthranilate synthase): acts upstream of or within, IMP PMID:10460886
- ANIA_06505 (Transcriptional repressor Tup1 N-terminal domain-containing protein): acts upstream of or within, IMP PMID:12657047; acts upstream of or within, IMP PMID:16980390
- rri1 (COP9 signalosome complex subunit 5): acts upstream of or within, IMP PMID:12864854; acts upstream of or within, IMP PMID:17470786
- ANIA_00387: acts upstream of or within, IMP PMID:18495868
- flbD: acts upstream of or within, IMP PMID:22798393
- ANIA_02330 (Uncharacterized protein): acts upstream of or within, IMP PMID:11453253
- ANIA_05457 (FAD-binding FR-type domain-containing protein): acts upstream of or within, IMP PMID:14622412
- ANIA_04163: acts upstream of or within, IMP PMID:10931303
- ANIA_01848: acts upstream of or within, IMP PMID:16780567
- csnA (COP9 signalosome complex subunit 1): acts upstream of or within, IMP PMID:17470786
- ANIA_06231: acts upstream of or within, IMP PMID:10460886
- dop1: acts upstream of or within, IMP PMID:10931277
- ANIA_03634 (Anthranilate phosphoribosyltransferase, hypothetical (Eurofung)): acts upstream of or within, IMP PMID:10460886
- choC (Phosphatidyl-N-methylethanolamine N-methyltransferase): acts upstream of or within, IMP PMID:20379720
- csnC (COP9 signalosome complex subunit 3): acts upstream of or within, IPI with AspGD:ASPL0000041877, AspGD:ASPL0000047008, AspGD:ASPL0000047276, AspGD:ASPL0000076227 PMID:17470786
- csnB (COP9 signalosome complex subunit 2): acts upstream of or within, IMP PMID:17470786
- csnG (COP9 signalosome complex subunit 7): acts upstream of or within, IPI with AspGD:ASPL0000041877, AspGD:ASPL0000047008, AspGD:ASPL0000047276, AspGD:ASPL0000076227 PMID:17470786
- csnF (COP9 signalosome complex subunit 6): acts upstream of or within, IPI with AspGD:ASPL0000041877, AspGD:ASPL0000047008, AspGD:ASPL0000047276, AspGD:ASPL0000076227 PMID:17470786
- ANIA_02269: acts upstream of or within, IMP PMID:12622813

conidiophore development (biological process, GO:0070787)
- phiA (Cell wall protein phiA): acts upstream of or within, IMP PMID:14599891
- abaA (Conidiophore development regulator abaA): involved in, IMP PMID:20966095
- ANIA_05105 (Dolichyl-phosphate-mannose--protein mannosyltransferase): acts upstream of or within, IMP PMID:19666781
- ANIA_06688 (Septin-type G domain-containing protein): acts upstream of or within, IMP PMID:11809826
- ANIA_08547 (Glucose-methanol-choline oxidoreductase N-terminal domain-containing protein): acts upstream of or within, IMP PMID:22792266
- stuA (Cell pattern formation-associated protein stuA): acts upstream of or within, IMP PMID:1516832
- ANIA_01459 (Dolichyl-phosphate-mannose--protein mannosyltransferase): acts upstream of or within, IMP PMID:19666781
- ANIA_06150: acts upstream of or within, IMP PMID:22651396
- ANIA_04667: acts upstream of or within, IMP PMID:19949047
- ANIA_03113: acts upstream of or within, IMP PMID:21693196

conidium formation (biological process, GO:0048315)
- lreA: acts upstream of or within, IMP PMID:18291652
- srrA: acts upstream of or within, IMP PMID:17630329
- ANIA_08129 (Zn(2)-C6 fungal-type domain-containing protein): acts upstream of or within, IMP PMID:16387865
- nudF (Nuclear distribution protein nudF): acts upstream of or within, IMP PMID:7612965
- ANIA_08261 (Negative regulator of the PHO system): acts upstream of or within, IMP PMID:9670015
- tmpA (Integral membrane protein TmpA): acts upstream of or within, IMP PMID:16420356
- cbf5: acts upstream of or within, IMP PMID:14573468
- rgsA: acts upstream of or within, IMP PMID:15228532
- flbD: acts upstream of or within, IMP PMID:7883170
- apsA (Anucleate primary sterigmata protein A): acts upstream of or within, IMP PMID:7860626
- abaA: acts upstream of or within, IMP PMID:2823119
- chsA (Chitin synthase A): involved in, IGI with UniProtKB:P30583 PMID:15947204
- velB: acts upstream of or within, IMP PMID:18556559
- flbB (Uncharacterized protein): acts upstream of or within, IMP PMID:21423749; acts upstream of or within, IMP PMID:17993569
- ANIA_01168 (Calcium-channel protein CCH1): acts upstream of or within, IMP PMID:23071589
- ganB: acts upstream of or within, IMP PMID:15280244
- rasA (Ras-like protein): acts upstream of or within, IMP PMID:8035812
- ivoA (Nonribosomal peptide synthetase ivoA): acts upstream of or within, IMP PMID:5366214
- ANIA_05156 (Uncharacterized protein): acts upstream of or within, IMP PMID:15247298
- tcsA: acts upstream of or within, IMP PMID:10905426
- dop1: acts upstream of or within, IMP PMID:10931277
- flbA: acts upstream of or within, IMP PMID:7830576
- ANIA_06317: acts upstream of or within, IMP PMID:16468983
- medA (DUF7082 domain-containing protein): acts upstream of or within, IMP PMID:5366214; acts upstream of or within, IMP PMID:8056325
- csmA: acts upstream of or within, IMP PMID:10368147; acts upstream of or within, IMP PMID:8810520
- stuA: acts upstream of or within, IMP PMID:5366214
- hymA (Conidiophore development protein hymA): acts upstream of or within, IMP PMID:9928930; acts upstream of or within, IMP PMID:8969518
- cyaA: acts upstream of or within, IMP PMID:12046590
- chsC: involved in, IGI with UniProtKB:P30584 PMID:15947204; acts upstream of or within, IGI with AspGD:ASPL0000065260 PMID:10731706
- sskA: acts upstream of or within, IMP PMID:17630329
- ANIA_08842 (Uncharacterized protein): acts upstream of or within, IMP PMID:23071589
- vosA (Spore development regulator vosA): acts upstream of or within, IMP PMID:17912349; acts upstream of or within, IMP PMID:25960370
- ANIA_06037: acts upstream of or within, IMP PMID:16798030
- flbE (FlbE): acts upstream of or within, IMP PMID:19007409
- yA (Laccase-1): acts upstream of or within, IMP PMID:4624671
- flbC (C2H2-type domain-containing protein): acts upstream of or within, IMP PMID:20624219
- ANIA_08751 (non-specific serine/threonine protein kinase): involved in, IMP PMID:16624915
- ANIA_10635: acts upstream of or within, IMP PMID:7489714
- chsB (Chitin synthase B): acts upstream of or within, IMP PMID:19411617; acts upstream of or within, IMP PMID:8953267
- chsD: acts upstream of or within, IGI with AspGD:ASPL0000065260 PMID:8709948
- fadA: acts upstream of or within, IMP PMID:8895563
- sfaD (Uncharacterized protein): acts upstream of or within, IMP PMID:10523303
- fluG: acts upstream of or within, IMP PMID:7926755
- esdC (DUF8383 domain-containing protein): acts upstream of or within, IMP PMID:17977758
- gpgA (Guanine nucleotide-binding protein subunit gamma): acts upstream of or within, IMP PMID:15944346
- brlA: acts upstream of or within, IMP PMID:3293800; acts upstream of or within, IMP PMID:8508770; acts upstream of or within, IMP PMID:2823119
- wetA: involved in, IMP PMID:20966095; acts upstream of or within, IMP PMID:2823119; acts upstream of or within, IMP PMID:5366214

cortical microtubule organization (biological process, GO:0043622)
- kipA: acts upstream of or within, IMP PMID:15563609

cyanide catabolic process (biological process, GO:0019500)
- cht (Cyanide hydratase): acts upstream of or within, IDA PMID:18587571

cytoplasmic microtubule organization (biological process, GO:0031122)
- nudA (Dynein heavy chain, cytoplasmic): acts upstream of or within, ISS PMID:8134356
- mipA (Tubulin gamma chain): acts upstream of or within, IMP PMID:11452008; acts upstream of or within, IMP PMID:2194669

deadenylation-independent decapping of nuclear-transcribed mRNA (biological process, GO:0031087)
- ANIA_06893: acts upstream of or within, IMP PMID:20233300
- ANIA_05694 (polynucleotide adenylyltransferase): acts upstream of or within, IMP PMID:22547684
- ANIA_07628: involved in, IMP PMID:20233300; involved in, IMP PMID:19901075

defense response (biological process, GO:0006952)
- ANIA_05046: acts upstream of or within, ISS PMID:22113351

dehydroaustinol biosynthetic process (biological process, GO:1900563)
- ausC: acts upstream of or within, IMP PMID:22329759; involved in, IDA PMID:23865690
- ausN: acts upstream of or within, IMP PMID:22329759
- ausG: acts upstream of or within, IMP PMID:22329759
- ausA (Non-reducing polyketide synthase ausA): involved in, IMP PMID:21658102
- ausJ: acts upstream of or within, IMP PMID:22329759
- ausH: acts upstream of or within, IMP PMID:22329759
- ausM: acts upstream of or within, IMP PMID:22329759
- ausK: acts upstream of or within, IMP PMID:22329759
- ausE: acts upstream of or within, IMP PMID:22329759
- sumO: acts upstream of or within, IMP PMID:18978088
- ausD: acts upstream of or within, IMP PMID:22329759
- ausB (FAD-binding monooxygenase ausB): involved in, IDA PMID:23865690
- ausI: acts upstream of or within, IMP PMID:22329759

Organism: Aspergillus nidulans FGSC A4
